Marshall syndrome
Homo sapiens, Enrichr library Rare Diseases AutoRIF Gene Lists

Set type: genes associated with a disease
Resource: https://amp.pharm.mssm.edu/geneshot/

Genes (12):
- COL9A2 (collagen type IX alpha 2 chain)
- COL11A2 (collagen type XI alpha 2 chain)
- MEFV (MEFV innate immunity regulator, pyrin)
- COL2A1 (collagen type II alpha 1 chain)
- ABR (ABR activator of RhoGEF and GTPase)
- DRD2 (dopamine receptor D2)
- SOX9 (SRY-box transcription factor 9)
- CRP (C-reactive protein)
- COL11A1 (collagen type XI alpha 1 chain)
- COL9A3 (collagen type IX alpha 3 chain)
- DRD1 (dopamine receptor D1)
- SOX10 (SRY-box transcription factor 10)
